Organism: Saccharomyces cerevisiae S288C
Source: Gene Ontology annotations
Aspect: biological process
Evidence codes: IBA biological aspect of ancestor; IDA direct assay; IEA electronic annotation; IMP mutant phenotype; NAS non-traceable author statement

Genes annotated directly (17):
- ARP4 (Arp4p): involved in, IMP PMID:17452364
- CBF2 (Cbf2p): involved in, IDA PMID:15090617
- CEP3 (Cep3p): involved in, IDA PMID:15090617
- CHL4 (Chl4p): involved in, IMP PMID:12642611
- CSE4 (centromeric DNA-binding histone H3-like protein CSE4): involved in, IMP PMID:16207811; IBA
- CTF13 (Ctf13p): involved in, IDA PMID:12084919; IDA PMID:15090617
- HHT1 (histone H3): involved in, IBA
- HHT2 (histone H3): involved in, IBA
- KRE28 (Kre28p): involved in, NAS PMID:14565975
- MCM21 (Mcm21p): involved in, IEA
- MHF2 (Mhf2p): involved in, IEA
- MIF2 (Mif2p): involved in, IMP PMID:18701705; IEA; IBA
- MTW1 (MIND complex subunit MTW1): involved in, IBA
- SCM3 (Scm3p): involved in, IMP PMID:17569568
- SGT1 (co-chaperone SGT1): involved in, IDA PMID:10445024
- SKP1 (SCF ubiquitin ligase subunit SKP1): involved in, IDA PMID:12084919; IMP PMID:12084919; IDA PMID:15090617
- SPC105 (kinetochore-microtubule binding complex subunit SPC105): involved in, NAS PMID:14565975

Complexes and other annotated entities (2):
- CBF3 complex: involved in, IDA PMID:15090617
- Spc105 complex: involved in, NAS PMID:14565975

Further genes annotated to more specific terms (4):
- SFH1 (Sfh1p)
- STH1 (RSC chromatin remodeling complex ATPase subunit STH1)
- TOP2 (DNA topoisomerase 2)
- YTA7 (chromatin segregase YTA7)

GO term: kinetochore assembly
The aggregation, arrangement and bonding together of a set of components to form the kinetochore, a multisubunit complex that is located at the centromeric region of DNA and provides an attachment point for the spindle microtubules.
Identifier: GO:0051382
Parent terms: is a kinetochore organization; is a protein-containing complex assembly; is a membraneless organelle assembly
Child terms with annotated genes: CENP-A containing chromatin assembly (5)
